Compound: PD075553
Species: Homo sapiens
Database: Probes & Drugs

Targets (7):
- GRIN1 (glutamate ionotropic receptor NMDA type subunit 1): biochemical pActivity 5.22
- GRIN2A (glutamate ionotropic receptor NMDA type subunit 2A): biochemical pActivity 5.22
- GRIN2B (glutamate ionotropic receptor NMDA type subunit 2B): biochemical pActivity 5.22
- GRIN2C (glutamate ionotropic receptor NMDA type subunit 2C): biochemical pActivity 5.22
- GRIN2D (glutamate ionotropic receptor NMDA type subunit 2D): biochemical pActivity 5.22
- GRIN3A (glutamate ionotropic receptor NMDA type subunit 3A): biochemical pActivity 5.22
- GRIN3B (glutamate ionotropic receptor NMDA type subunit 3B): biochemical pActivity 5.22
